Organism: Homo sapiens
Source: MSigDB 2026.2.Hs, GO cellular component

Members (6):
AGK, TIMM10, TIMM10B, TIMM22, TIMM29, TIMM9

Gene list: GOCC_TIM22_MITOCHONDRIAL_IMPORT_INNER_MEMBRANE_INSERTION_COMPLEX
TIM22 mitochondrial import inner membrane insertion complex
Exact source: GO:0042721
